Organism: Homo sapiens
Source: Harmonizome
Protein domains predicted for gene products based on sequence similarity to known domain signatures

Armet protein: CDNF, MANF
Interleukin-7: IL7
Ferritin- like diiron domain: FTH1, FTHL17, FTL, FTMT
E3 ubiquitin-protein ligase Mdm2: MDM2
Domain of unknown function DUF1115: PRPF3, RWDD2A, RWDD2B
Formyl peptide receptor 2/3: FPR2, FPR3
tRNA modification GTPase MnmE domain 2: GTPBP3
Nuclear factor interleukin-3-regulated protein: NFIL3
Interleukin-6/Interleukin-23/GCSF/MGF: CSF3, IL23A, IL6
Bcl-2-related protein A1: BCL2A1
Bactericidal permeability-increasing protein: BPI
Antifreeze, type III: NANS
Receptor activity modifying protein: RAMP1, RAMP2, RAMP3
Era-type guanine nucleotide-binding (G) domain: ERAL1
Glycosyl transferase, family 39: POMT1, POMT2
Formin-like protein 2: FMNL2
Cytokine-like protein 1: CYTL1
T-cell receptor-associated transmembrane adapter 1: TRAT1
Sister chromatid cohesion C-terminal domain: NIPBL
Fanconi anemia-associated protein of 100kDa: FAAP100
Cannabinoid receptor family: CNR1, CNR2
Transmembrane protein family 171: TMEM171
5-hydroxytryptamine 3 receptor, B subunit: HTR3B
Protein-tyrosine phosphatase, non-receptor type-12: PTPN12
P53-induced protein: PERP, TMEM47
Brain-expressed X-linked protein: BEX1, BEX2, BEX4, BEX5, BEX3
CCSMST1 family: UQCC4
Cytochrome b-c1 complex, subunit 6: UQCRH
Translation elongation factor EF1B, gamma chain, conserved: EEF1G
Potassium channel, inwardly rectifying, Kir2.2: KCNJ12

Collection: InterPro Predicted Protein Domain Annotations
